# PD134261

Organism: Homo sapiens
Source: Probes & Drugs

Targets (4):
- EGFR (epidermal growth factor receptor): covalent; biochemical pActivity 5.16; cellular pActivity 5.16
- JAK3 (Janus kinase 3): covalent; biochemical pActivity 5.99; cellular pActivity 5.99
- BTK (Bruton tyrosine kinase): covalent; biochemical pActivity 8.0; cellular pActivity 8.0
- BMX (BMX non-receptor tyrosine kinase): covalent; biochemical pActivity 6.47; cellular pActivity 6.47
